# pyrimidine ribonucleotide biosynthetic process

Organism: Schizosaccharomyces pombe
Source: Gene Ontology annotations
Aspect: biological process
Evidence codes: IBA biological aspect of ancestor

The chemical reactions and pathways resulting in the formation of a pyrimidine ribonucleotide, a compound consisting of nucleoside (a pyrimidine base linked to a ribose sugar) esterified with a phosphate group at either the 3' or 5'-hydroxyl group of the sugar.

Genes annotated directly (1):
- ura3 (dihydroorotate dehydrogenase): involved in, IBA

Further genes annotated to more specific terms (13):
cts1, ndk1, SPOM_SPAC1B3.01C, SPOM_SPCC965.14C, uck2, ura1, ura2, ura4, ura5, ura6, urg2, urk1, yfh7

Identifier: GO:0009220
Synonyms: pyrimidine ribonucleotide anabolism; pyrimidine ribonucleotide biosynthesis; pyrimidine ribonucleotide formation; pyrimidine ribonucleotide synthesis
Parent terms: is a pyrimidine nucleotide biosynthetic process; is a pyrimidine ribonucleotide metabolic process; is a ribonucleotide biosynthetic process
Child terms with annotated genes: UMP biosynthetic process (11); UDP biosynthetic process (1); UTP biosynthetic process (1); CTP biosynthetic process (4); CMP biosynthetic process (2); pyrimidine ribonucleotide salvage (6); CDP biosynthetic process (1)
